Organism: Homo sapiens
Source: DGIdb

Targets (4):
- BAZ2B (bromodomain adjacent to zinc finger domain 2B): DTC
- EHMT2 (euchromatic histone lysine methyltransferase 2): DTC
- L3MBTL1 (L3MBTL histone methyl-lysine binding protein 1): DTC
- POLB (DNA polymerase beta): DTC

Compound: NSC-353263
